Primary Myelofibrosis
Homo sapiens, miEAA, miRWalk Diseases mature

microRNAs (9):
- hsa-let-7f-5p
- hsa-let-7e-5p
- hsa-miR-708-3p
- hsa-let-7a-5p
- hsa-let-7d-5p
- hsa-let-7c-5p
- hsa-miR-98-5p
- hsa-miR-151a-5p
- hsa-miR-28-5p
